Organism: Caenorhabditis elegans
Source: WormBase anatomy annotations

Genes expressed here (5):
- egl-18 (Putative transcription factor egl-18): WBPaper00004833
- elt-6 (Transcription factor elt-6): WBPaper00004833
- hcp-3 (Histone H3-like centromeric protein hcp-3): uncertain, WBPaper00005281
- hlh-14 (Helix-loop-helix protein 14): WBPaper00006354
- ten-1 (EGF-like domain-containing protein;Teneurin-1;Tox-GHH domain-containing protein): WBPaper00025239

Structure: ABplapppapa
embryonic cell
Identifier: WBbt:0006208
Parent terms: is a apoptotic cell; is a embryonic cell
